Dilated Renal Glomerular Capsule MP:0003670
Mus musculus, Enrichr library MGI Mammalian Phenotype Level 4 2024

Set type: genes associated with a phenotype
Resource: http://www.informatics.jax.org/

Genes (12):
Nos3, Nphp3, Arhgap35, Umod, Mks1, Nphs1, Ret, Bmp7, Aprt, Ptgis, Fas, Ace
